# positive regulation of hh target transcription factor activity

Organism: Homo sapiens
Source: Harmonizome dataset GO Biological Process Annotations 2023
Set type: biological process
Association: gene-biological process associations from curated gene annotations
Measurement: association by literature curation

Any process that increases the activity of a transcription factor that activates transcription of Hedgehog-target genes in response to Smoothened signaling. In Drosophila, Cubitus interruptus (Ci) is the only identified transcription factor so far in the Hedgehog signaling pathway. In vertebrates, members of the Gli protein family are activated in this way. Activation of the Gli/Ci transcription factor is distinct from its stabilization, when proteolytic cleavage is inhibited. (Gene Ontology, GO_0007228)

Genes (3):
SHH, SMO, STK36

Link: http://amigo.geneontology.org/amigo/term/GO_0007228
